# miR-505-3p.2 (seed UCAACAC)

Organism: Homo sapiens
Source: TargetScanHuman 8.0
Method: default predictions from seed matches in 3' UTRs; a lower score predicts stronger repression

Members: hsa-miR-505-3p.2 GUCAACACUUGCUGGUUUCCUC

Cumulative weighted context++ score -0.4 or lower (7):
- AC007431.1
- ADORA3 (adenosine A3 receptor)
- ARPC5 (actin related protein 2/3 complex subunit 5)
- ISCA2 (iron-sulfur cluster assembly 2)
- RNPS1 (RNA binding protein with serine rich domain 1)
- SLC25A3 (solute carrier family 25 member 3)
- ZIC2 (Zic family zinc finger 2)

Score from -0.4 to -0.2 (35):
- AL355390.1
- BMAL1 (basic helix-loop-helix ARNT like 1)
- CDC42 (cell division cycle 42)
- CEP44 (centrosomal protein 44)
- CGGBP1 (CGG triplet repeat binding protein 1)
- CITED2 (Cbp/p300 interacting transactivator with ED-rich tail 2)
- CXCL8 (C-X-C motif chemokine ligand 8)
- DAZL (deleted in azoospermia like)
- FYTTD1 (forty-two-three domain containing 1)
- GSKIP (GSK3B interacting protein)
- GTF2A1 (general transcription factor IIA subunit 1)
- H2AZ2 (H2A.Z variant histone 2)
- KGD4 (alpha-ketoglutarate dehydrogenase subunit 4)
- KIAA0408 (KIAA0408)
- LIN7C (lin-7 cell polarity scaffold C)
- MRO (maestro)
- MXI1 (MAX interactor 1, dimerization protein)
- PABIR1 (PP2A Aalpha (PPP2R1A) and B55A (PPP2R2A) interacting phosphatase regulator 1)
- PPT1 (palmitoyl-protein thioesterase 1)
- PRRG4 (proline rich and Gla domain 4)
- RETREG2 (reticulophagy regulator family member 2)
- RHPN2 (rhophilin Rho GTPase binding protein 2)
- RIC3 (RIC3 acetylcholine receptor chaperone)
- RP11-17M16.1
- RPL36A-HNRNPH2 (RPL36A-HNRNPH2 readthrough)
- SLC18A2 (solute carrier family 18 member A2)
- SLC25A12 (solute carrier family 25 member 12)
- SLC5A1 (solute carrier family 5 member 1)
- SRSF1 (serine and arginine rich splicing factor 1)
- TMEM170B (transmembrane protein 170B)
- TMEM245 (transmembrane protein 245)
- TMEM263 (transmembrane protein 263)
- TMEM35B (transmembrane protein 35B)
- TOMM70 (translocase of outer mitochondrial membrane 70)
- WIF1 (Wnt inhibitory factor 1)

Score weaker than -0.2, or not scored (340):
IGLON5 B4GALT1 ZC3H12C GOSR1 SAP30L PPARGC1B ONECUT2 BMF GCNT2 CNIH4 ROBO1 RASSF8 TOGARAM1 XIAP RANBP9 DLAT MARCKS CPNE4 PGR SGIP1 GAS7 GID8 RPRD1B ILF2 MPRIP
G6PC3 TMEM185B SETD5 RASA1 NDFIP1 SREK1 GCC1 SLC14A2 SLC4A10 EPN2 DCUN1D1 THRB MMP15 MAGEL2 PLXNA1 MTA1 ERCC6L2 IRS4 ALG10B PALM2AKAP2 TPRG1 ZFHX3 BCL11B WDR7 SZT2
PLCL1 PPM1D GDA HYCC2 TXNL1 NSG2 SOBP RUNX2 WAC RASAL2 SLC71A1 TRPM7 POLR2M C1orf52 SP3 SUB1 NUP37 NIPBL EIF3A LYPD6 LNPEP LEF1 C1orf50 DDA1 TFAP2B
ENOX2 KCNN3 CUL5 GPR75 CYP7B1 UBE2R2 SRSF7 SCYL2 ENPP6 CCNL2 TM9SF2 TRMT10A UNC80 RTF1 INSC RASSF4 TLR4 SCGB2A1 YTHDF3 METTL8 MTCL3 S1PR2 KNTC1 SP8 MAP2K6
NAA60 ARMC8 SLITRK3 NFE2L1 LIN28A SOCS5 NPTN PKP2 TEX261 FZD8 TTBK2 ZBTB18 CACNA1C PDE4D RNF44 NPAT BMPR1A EHF ZBTB11 TRIM45 CHD7 GHR TUBB TTC9 RAB6B
CDCA7 DNAJC27 HSPA13 EPHA2 SELENOI STRN3 LARP4B STRN SLC17A6 SMYD1 SH2D4B DLX3 TP53INP2 PPP2R2C PURA VEZF1 ATP2B2 BTG1 NPBWR1 OCIAD1 SLC7A14 PTEN ELAVL2 ESCO1 HMG20A
FCHSD2 PARP8 PGBD1 NPFFR1 ARFIP1 TSPAN9 GAS1 UBE2B CISD1 FIGN POGZ CAPZA1 YIPF4 KLB BCLAF3 SALL1 IGSF3 ENOSF1 EIF1AX MAZ GSPT1 CLIP2 BCLAF1 CREBRF CAMK2N2
PGM3 SH3RF1 TCF4 VKORC1L1 GNAI3 ZNF436 ZBTB10 NUAK1 ZNF654 ESS2 AFF3 TNKS2 NKAP CORO1C EIF3M CSNK1A1 NLE1 APPBP2 DDX3X TMEM170A ZNF536 CYP46A1 KPNA4 IREB2 ADNP
ITGB6 UNC13A SENP5 CNIH1 CMTM4 UQCC1 BTBD3 VMP1 ANKRD12 MAFB GPBP1 PCLAF GGCX BLOC1S5 FZD3 DHX15 KLHL9 AP5M1 CELF1 ENAH UBN2 DDI2 HTR7 HNRNPUL2 PIPOX
KDELR2 ZNF609 TNIK REST PPP2CA GNAL LRATD2 KATNBL1 HMGB2 MAPK14 SSR3 SACK1F KITLG MBNL1 EMSY TAFA5 ZNF652 DMXL1 IPO5 CUL4B CTDSPL2 CDK6 NSUN4 SPRY1 WT1
CPLX1 SPATA13 SORBS1 AGFG1 ZNF24 FAM174B NCKAP1 PDPK1 CCDC178 KRAS TBL1XR1 ARPP21 RUNX1 NRG3 TMEM106B SLC16A9 ABCA13 OLIG2 ACSL3 TMEM65 PLXNC1 ELK3 PTPN5 CAMK2D MXD1
MSL2 PSME3IP1 USP47 CCDC144A CASD1 SRGAP2 NUFIP2 DNAAF5 NCBP3 FRMD4A PTPRJ MFSD6 CUL3 LRATD1 DHRS11 KHDRBS1 GJC1 SORD ARHGAP35 KCNJ2 ANKRD13C TENT5C RPH3AL QTMAN STRIP2
HNRNPA0 MELK ARGLU1 CLCN3 RP1-170O19.20 C2orf69 CYFIP2 SCOC OTUD5 TPD52 HUWE1 ZNF207 HAPSTR1 ATOH8 RPS6KA3 NCS1 ARPP19 ANKRD17 SYNPO2L TSC22D2 ARHGAP26 SP4 ICE2 CDC27 DPYSL3
LPGAT1 OTUD4 ARL5A SAMD4A HOXA13 GSE1 SIRPA APPL1 FOXK2 CCNT1 PTBP3 PHKG2 NEDD4L UBE2D3 GEMIN6
